# acquired metabolic disease

Organism: Homo sapiens
Source: Harmonizome dataset DISEASES Text-mining Gene-Disease Association Evidence Scores
Set type: disease
Association: gene-disease associations from automated text-mining of biomedical literature
Measurement: association by text-mining

A disease of metabolism that has _material_basis_in enzyme deficiency or accumulation of enzymes or toxins which interfere with normal function due to an endocrine organ disease, organ malfunction, inadequate intake, dietary deficiency, or malabsorption. (Human Disease Ontology, DOID_0060158)

Genes (1643):
INS, GCG, ALB, LEP, PTH, INSR, CRP, DPP4, ACE, PPARG, IGF1, GCK, GAD2, IAPP, IRS1, PRL, AKR1B1, PTHLH, TTR, SST, APOB, GIP, KCNJ11, POMC, HBA1,
AKT1, HBA2, SOD2, RETN, PPARA, SLC2A2, GLP1R, TCF7L2, ABCC8, COG2, NOS3, REN, GHRL, CAT, HNF1A, PTPN1, IL6, ALPL, LAD1, ALPP, ALPG, TNF, GPX1, APOA1, IRS2,
PPY, GPX5, GPX4, FGF23, B2M, FTH1, LPL, FTL, TCF7, SERPINE1, SLC30A8, CD4, CALCA, TF, LEPR, UCP2, DECR1, APOE, HK1, G6PC1, GOT2, DNAH8, TRH, SHBG, IGFBP1,
CBLIF, FTO, HLA-DQB1, MGAM, NPY, SREBF1, LPA, CASR, ICAM1, SAA1, CAPN10, UCP1, RBP4, CST3, BGLAP, GLS2, AGER, GAST, IL1B, FOXO1, NAMPT, CDKAL1, PYGB, PYGL, ADRB3,
HLA-DRB1, TGFB1, IGFBP3, LYZ, HLA-DQA1, PYGM, HNF4A, SIRT1, CCL2, CSN1S1, MC4R, GOT1, GCGR, GHRH, GGT1, MTOR, SLC2A1, HNF1B, PYY, PTPN3, HLA-DQB3, VDR, UCP3, HHEX, PTPRN,
VCAM1, NEUROG3, OGT, FGF21, CASP3, FN1, PTPRD, IGF2BP2, PTPN12, PDX1, FFAR1, HLA-C, FBP1, HMX1, FASN, FOXM1, VWF, GNRH1, F2, HSD11B1, PAX4, G6PC2, CD36, ADIPOR1, PLG,
PPARGC1A, PTPN11, APCS, CD79A, IGF2, CTLA4, SELE, NR3C1, LIPE, EDN1, WFS1, FOXP3, AGT, SCD, PC, NEUROD1, FABP4, SLC30A10, SCARB1, MTNR1B, PON1, APOC3, JUN, CRH, AHSG,
SAA2, NIT1, PFKM, GSR, PTPN22, ADIPOR2, PLAT, NPPA, KNG1, CCK, GPR119, SCARB2, APOA2, VEGFA, G6PD, TFRC, CETP, KL, CP, TXNIP, ATIC, AGRP, CCN2, GSN, SUMO4,
GH1, INSM2, NPS, HLA-DQA2, PKLR, HFE, GAD1, HAMP, F3, AOC3, CABIN1, TNFRSF11B, ALLC, ENPP1, MLXIPL, FBXL20, SERPINA12, AVP, ZDHHC23, SOCS3, PCK1, SERPINC1, GLS, SELP, FABP2,
TKT, TLR4, PHEX, MEFV, NR3C2, GIPR, GCKR, PKM, PLIN1, SULT2A1, F7, CS, MMP9, HMGCR, NPHS1, AOC2, STAP2, NGF, KCNQ1, NOX4, PPARD, HPR, HLA-A, HP, SORD,
HMOX1, MAPK8, HK2, GHR, CYP27B1, HLA-B, PTS, PDE5A, NR1H4, ABCA1, ACE2, BAX, CLDN16, PRG4, IGF1R, EIF2AK3, IDE, UMOD, PARP1, MTHFR, GPR83, SPP1, TAC1, FADS1, SLC2A9,
GAL, CD40LG, MGP, PCSK1, DLL1, GLUD1, GLO1, ETV3, MMP2, TAP1, XBP1, GSTA4, FFAR4, ISL1, MEN1, AKT2, LDLR, SIRT2, VIP, GSTA2, GSTA1, GSTA3, TNNT2, HSD11B2, FOXA2,
STAT3, PTGS2, TG, SIRT3, IGFBP2, IFIH1, AGTR1, DGAT1, GALNT3, CNR1, RARRES2, HPRT1, NKX2-2, ITGA2B, HADH, ATP6AP2, CLCN5, TPO, BDNF, ATP4A, SLC12A3, GLIS3, ITLN1, GGT2P, MAFA,
TMPRSS6, APP, HSPD1, FOS, JAZF1, ATP12A, CYBA, CPT1A, CYGB, DPP8, IL1RN, PNLIP, APOA5, ATF6, IL10, CSH2, CYP2E1, CSH1, FGD1, PRRC2A, SLC5A2, STK38, DDIT3, PER1, NUDT3,
FGF1, PPBP, GAPDH, MLX, VPREB1, ARL6IP5, MTTP, IL2, PER2, ATF4, KCNJ1, THBD, INPPL1, THADA, GPBAR1, SCN2A, PNPLA2, CALM1, SLC2A4, PIK3C2A, ERN1, MBOAT4, SIRT6, CALM3, CALM2,
IL18, ACACB, PPIG, SLC5A11, AMY2A, HMGB1, SLC22A12, GHSR, ADM, FURIN, CREB1, MPO, HADHA, TXN, NPPB, GIMAP5, STK11, TH, SH2B1, PLA2G1B, CHGA, SLC19A2, FADS2, IL2RA, TSPAN8,
TFAM, LIPC, CXCL10, DPP9, ICA1, ADCY2, NLRP3, MUL1, CD34, NOS2, PFKFB3, F8, SIRT4, SMUG1, DSE, BCHE, SLC27A1, FGF2, EXOSC4, ST3GAL4, PLTP, UTS2, SLC34A3, CD40, SGK1,
EMP1, PGF, SOX13, PCK2, MPIG6B, CDC123, SRC, KCNJ12, TLR2, ALMS1, DDOST, DNTT, OLR1, ACP3, NR0B2, ACLY, ANXA5, CRTC2, SIRT7, ITGAM, SIRT5, FOXP2, PTPN2, HCRT, MAPK3,
GC, MME, CPE, CISD1, TIMP1, EDNRA, ESR1, LBR, TRIB3, AQP2, AGPAT2, MICA, HLA-DRB5, LCAT, RPS6KB1, ADAMTS9, SREBF2, CYP2C9, LDB3, LCN2, IL4, AIRE, TNFRSF1A, TNFRSF1B, FASLG,
PCNA, LCT, IL1A, NFIA, LMNA, CYP24A1, MSTN, GGCT, NFE2L2, H6PD, SLC34A1, HLA-DRB4, MC3R, PLA2G7, GSK3B, CD68, SLC37A4, AGXT, GK, MPV17, STC1, PTEN, LPIN1, BTC, NTS,
FFAR2, NPR1, PTF1A, KLF11, CFD, CLCNKB, JAK2, HSPA4, CA2, ACHE, ADCYAP1, ACTB, VASP, GUCY2C, ANGPTL4, TSPO, AMH, PDHA1, RUNX2, NOX1, ACTG1, MYDGF, CARD17P, ACACA, THBS1,
MLN, MIF, INSIG2, F5, CIDEC, NDUFS4, MMD, CAMK1D, USF1, MLYCD, TP53, CYP3A4, SERPINF2, HLA-E, LTF, TNNI3, HAND2, CHKB, PROS1, PNPLA3, PLN, ACADVL, EIF2S1, PON2, BSCL2,
OR10A4, PCSK2, OGDH, GNB3, MB, SLC16A1, OCLN, ADRB2, HIF1A, CYP11B2, AGL, CLEC16A, HJV, NFIB, HRAS, GRB14, CD44, STAT1, SDC2, FNDC5, SMAD2, PRLR, PLAGL1, APOM, GLB1,
CAV1, TBC1D4, ASRGL1, RAPGEF4, GRP, IKBKB, HMGCL, GJA1, TGM4, MDH2, RPS6, EIF4EBP1, KCNJ8, SELENOS, IARS1, TXNL4B, EPO, GNAS, OR10T2, TRPV5, FN3K, CTSB, SLC12A1, CCR2, ANGPT1,
LTA, CYP7A1, CRY1, MDH1, DRD2, PPP1R12A, GLUL, NOTCH2NLA, TRPV1, STX4, CYP2B6, HLA-DMA, AFP, NFAT5, STYX, FBXO32, KLK3, EPHX2, KCNMA1, CSN2, ZFP57, ATP1A1, CPT2, KDR, ABCG2,
HLA-DPB1, SERPINA6, TREH, CNDP1, TMEM18, RAC1, FLT1, BCKDHA, CORT, ADIPOQ, EDA, RAC3, PDE3B, CARTPT, ABCG1, PDGFB, HMGA2, ELANE, BMP7, SLC2A6, APOA4, OR4F29, CLDN19, OGA, ADA,
GNPDA2, XDH, SELL, RHCG, DPT, SLC5A1, SPTA1, DBH, CD80, OR10K2, NFKBIA, HSPA5, CEL, TBC1D1, ATF3, STXBP3, NNT, CALB1, AHR, COL6A1, CXCL8, MIOX, CASP9, NFIC, PF4,
PDLIM1, BBS2, NFIX, LRBA, DLK1, GANC, NDUFS7, LOXL2, PTH1R, GPD2, PAX6, CREM, FAM3B, CRY2, CBL, FLNA, CXCL12, SLC25A20, GJD2, DGAT2, CYP2C8, PSMD9, ACO2, PER3, ADRA2A,
SLC47A1, NES, CELA3B, C2CD4B, MFN2, PPP1R3A, CD86, CELA1, C4A, CD1D, CRAT, BMP2, PAPPA, SPINK1, PRF1, GPANK1, BDKRB1, GYS1, ATP11A, NKX6-1, GUSB, ADCY5, DMRTA1, PSEN1, EPHA4,
CDKN2B, IFNA1, CNTN5, SEC16B, TNFSF11, LRP2, NR1H3, ITM2B, SOX17, CNOT2, KCNAB2, AMBP, NT5E, THY1, GYS2, LAP3, SLC22A2, MMP1, KHK, SLC2A12, ATP6V1B1, FGF19, TIMP2, CAMKK2, SLC2A5,
GRB10, SYP, SOST, MYD88, NEGR1, TFR2, LOX, CCKAR, MEPE, NTF3, NLRP10, GPR39, ROCK1, PPARGC1B, H3-7, S100B, CBS, CDK5, NPHS2, ATP2A2, ERAS, SDS, FXN, CPB2, ANGPT2,
H3-3B, H3-3A, KLK1, TFPI, OXCT1, MAPK9, NR1I3, MAPK14, ELMO1, SORBS1, C3, SIM1, BACE1, ROCK1P1, ACSL1, SLC5A4, CCND1, HTR1A, ITGA2, HSD3B1, ENSA, DUSP9, SEPTIN3, MNX1, CD59,
HMGA1, RET, SLC9A1, AAAS, CCR5, PRSS1, KCTD15, DGKB, TES, PLIN2, TRPM6, DLX3, RHBG, GSS, ACP1, UBASH3A, GCLC, GPX3, CLOCK, RNASEH2A, POLG, STX8, AQP7, SLC16A7, SELENBP1,
ACADL, TJP1, SLC11A2, CISH, SH2B3, SOD3, CSF2, PTGS1, NOTCH2, FFAR3, DUOX1, CYP2C19, CHAT, SIK2, SLC18A2, CEBPB, ALDH2, SLC22A1, SLC2A8, PI3, SLC25A19, GJA4, F9, KMT2A, CASP8,
OMA1, CFTR, SOCS1, LRSAM1, SI, CD276, PPT1, BRS3, PIK3CB, CTSS, FOXO6, RAPGEF1, DUOX2, TFAP2B, RPTOR, NUDT10, ACADS, HPSE, PTGIR, HMG20A, PEMT, MEGF6, BCS1L, BCL2L1, HAGH,
ATG7, GCH1, SMAD3, PRDM16, APOC2, GNB1, PROM1, MAF, ODC1, CHD1L, SCNN1G, CD38, NDUFS3, F2R, LIPG, PTMS, AGMO, SLC29A3, PRPS1, TRAC, INSIG1, RDH11, AR, ENO2, ESRRA,
SAMD9, LGALS1, ELP1, NRF1, CXCL9, SLC22A6, GPR84, RYR2, FBN2, GFPT1, RFX6, DLD, CCL3, TALDO1, DCN, GANAB, TMEM70, MTCH2, NOS1, ACADM, PCSK9, ESAM, IGLV2-8, IGLV7-43, LCK,
SNAP23, UNC13B, UTS2R, APPL1, PDHX, GFPT2, CLTRN, PYCR1, CMA1, HBEGF, HBD, TNS1, ME1, BCL2L11, CAMK2G, GNAT3, ACOT7, SCG5, KEAP1, COASY, PPAN, CA1, BDH1, ELOVL6, PCLAF,
SLC2A10, ERP44, IMMT, IGF2R, PTPN5, CIDEB, CYP2D7, ROCK2, XPNPEP1, AP2S1, FHL1, DDC, MARK3, ABO, GSK3A, CCL5, IDH2, OPRM1, GSTM2, NCR3, SMAD7, ARRB1, CDH5, C2CD4A, GSTM1,
IGFBP5, CADM1, CYP2D6, BGN, NPEPPS, TNFSF10, HAVCR1, GDF15, CYP1A2, PRPS2, SPARC, ANG, TRIM37, CTSC, GNA11, TDO2, NSF, NUTM1, OR10K1, MAPT, SLC40A1, FOXO3, BHMT, SMPD1, SDF4,
TRDN, MOGAT1, EGR1, BMAL1, LGALS3, MOGAT2, GRHPR, PRSS21, CDC73, ACMSD, REL, NPC1L1, NIN, P4HB, MADCAM1, KCNE1, GAN, SLC27A4, VKORC1, PSMC6, TGFBI, APLNR, KNTC1, IFNG, TLR3,
PTPA, BMP4, GFAP, S100G, HLCS, ACAP3, SYNPO, LYPLAL1, FBLL1, FABP3, CYP17A1, HDAC9, WNK4, GPAM, IL7R, HSP90AA1, CFB, LDHA, FBL, PRDX5, SLC60A2, ESR2, PEA15, NOTCH1, TCN2,
ANGPTL3, PTPRN2, SLC4A4, NGFR, MMUT, SYTL4, PREP, WDFY2, HMGCS2, SUCLG1, BBS4, AFG2A, ELOVL2, SFRP4, PRNP, CXCR3, SLC5A8, NR1H2, RNLS, SLC22A8, BECN1, PRKAA2, CALCR, GRB2, MN1,
CTSD, NOVA2, WNK1, ARHGEF11, SP7, TRPV6, STX16, TRPC6, ITGAL, HSH2D, FRMD3, NPTX2, BSND, PTGIS, KLKB1, GATA4, F12, SLC6A7, CHRFAM7A, WRN, PIK3R1, MBTPS1, RRAD, UNC13A, GNA15,
SUCLG2, CDKN1C, SEBOX, ENHO, NELFCD, DNM1L, BDKRB2, TAT, DPP7, PLEK, WAPL, COL1A2, HYOU1, FAIM2, LRP6, CNTF, UGCG, PIDD1, PTGDS, SERPINA10, NDUFB6, ACAT1, ADORA1, STAT4, FN3KRP,
AIF1, ADAM17, ARAP1, SIRPA, SLC20A2, HSP90B1, STAT5B, BBX, HDC, PLIN5, PRDX4, PDSS1, OSMR, ADRA1D, MMP3, IL6R, HBB, CDKN2A, LNPEP, KCNJ3, CD1C, GLP2R, APOH, FYN, SORT1,
DDAH1, ARHGEF12, IRF1, CXCL1, ADAM30, ERCC6L, HAND1, S100A8, LST1, GPRC6A, APEH, PON3, EGFR, SPATA21, OCRL, WT1, CLU, PPP4C, CCND2, CAVIN1, MEMO1, CRYZ, ALDOB, DKK1, SOX9,
NLRP1, SRI, ALAD, PNMT, CHAD, FOXO4, FLAD1, ITGB3, ETFDH, APOL1, LGALS4, ADRB1, NPY2R, CD63, SLC29A1, MC2R, KCNJ10, CD69, SLC9A3, SEM1, SRR, COQ9, PPP1R3C, HEPH, AP3S2,
PRSS16, BCL2, TSC2, CYP2R1, BMP6, GSTT4, NLRP12, GSTT1, DMP1, IL31RA, EXT2, THUMPD1, ACOX1, SERPINB1, ANGPTL6, IVD, PRPS1L1, PDCD1, FGFR1, BCKDK, CSN3, AQP9, ARHGEF16, NOS1AP, SRY,
PIK3CG, CDK4, CD226, SP1, CD5, SLC8A1, VAMP4, FADS3, SLC26A3, RIPK4, CHN2, STAR, KCNJ13, CD19, TBX21, NR1I2, HMOX2, NPPC, FBLIM1, DAXX, SLC38A2, TCN1, CD163, USF2, PRSS3,
IGLL5, ADO, P2RX7, NPY5R, ABCG8, CELSR2, BCL11A, IPMK, RXRA, CDK11A, AFF2, NEIL3, GAS6, SEL1L, TGM2, CCL4, ITGA4, GPI, ADD1, CAPSL, ACSS2, WDR11, RGN, ZBED3, CHCHD2P9,
ZFAND6, ZFAND3, ATP6V1H, STIM1, PSRC1, PDYN, FOXC2, NT5C, GYG1, ARNT, CAST, VIPR1, MIXL1, PROP1, MAP3K5, SMTNL1, PAX3, IDO1, PHGDH, SHH, REG1A, EDN3, CKM, KLHL17, ECI1,
TFCP2, STXBP1, STK39, RELA, PIGA, ONECUT1, OAS1, HCAR2, NGDN, KLF2, CAPNS1, SLC43A2, MTR, GSTZ1, TBX1, BBS1, AIFM1, PCTP, SLC16A9, KYNU, SLC10A2, OPLAH, SAA4, CLPS, VPS13C,
ERBB2, P2RX4, MMP14, CR1, SLC9A5, DCAF17, SLC4A1, C5AR2, WDR20, ATM, EIF4E, FAAH, ACAA2, SLC16A3, LARS1, PRKCZ, ITPR3, RHOQ, HPX, SLCO1B1, ME2, PDK4, CYBB, APRT, KIF11,
FUT2, CFAP74, KRT19, NMB, OPA1, HSPA1A, GALP, CDKN1A, TPI1, FABP5, CISD2, A1BG, CMKLR1, DIO2, SLC6A4, NANOG, SYT7, MMP8, FCF1, CRHR1, CDKN1B, IGLV5-52, GK5, PCP2, HPGDS,
S100A9, SMR3A, YARS2, RHCE, CALR, TMPRSS15, CLDN5, SLC16A4, MAFB, UCN, SPSB1, NOCT, ANK1, ECE1, PDE3A, PTPRF, TPH1, RTN4R, ZMPSTE24, PROX1, F10, NUCB2, GPLD1, FAM20C, KLRB1,
SLC4A8, DDAH2, AGXT2, OR6B2, MYH9, MAEA, PFKFB2, ADCY8, SLC22A5, ABCB1, LECT2, MCHR1, ANXA2, GDNF, CES1, TRPV4, PRKCD, CYP4V2, TCF19, ATP6V0A4, CYP21A2, PAH, CA4, PROC, SLC22A11,
CTSL, MEF2C, MYH6, LRP5, TYRO3, KIR2DL3, AQP3, GPER1, LARGE1, GATA3, MCAM, ZHX2, HTR2C, GATM, TRIB1, NDUFA5, CTH, PDHB, EFS, HSPA8, MAP4K4, GALNT2, XPO4, PGD, STX1A,
FOXA3, TIMP3, VAMP2, POLB, IL21, GZMB, ILDR2, HSF1, TBL2, ANXA7, KLF15, CYP2J2, SP6, GAP43, CYB5A, SLC25A4, IGLV3-9, HECTD4, YARS1, ART3, NCAM1, ATP2C1, KAT2B, KLF10, FICD,
YY1, RPL22, APOO, BHLHE22, KIR2DL1, GLRX, SLC11A1, ADK, AANAT, GYPA, HES5, CDK2, MCM8, PRKAA1, ALPI, ANPEP, HRK, PRKN, CAV3, NHS, DFFA, HSPB7, SLC30A3, MGLL, TGFBR2,
PZP, OAT, GRK2, KLF7, GATA6, FAM20A, ATP5PF, SPAG7, PSMB1, S100A12, CFH, RICTOR, PTPMT1, GPR146, PSMD6, LGR5, CYP4A11, HIRA, OR10R2, CD101, CLCN6, RHD, PRKAB1, KCNJ2, GPR142,
SPTB, IL18RAP, CA6, GRHL1, TLR9, RELB, TNFAIP3, LPIN3, NQO1, FUS, CACNA1H, KCNK16, PRDX2, FBXO17, PASK, SERPINH1, KRT18, ALOX12, MRAP, MAPK8IP1, ZC3H12A, ATP2A1, MLXIP, INSC, MSX2,
HSPB2, EPRS1, PLA2G4A, UQCRC1, MAP2K3, LRPAP1, PDXP, BACH2, PANK1, GGCX, CAMP, ARG1, CACNA1S, SLC9A2, AQP4, ABCG5, FST, RAPGEF2, SLC27A6, MOGAT3, DDIT4, MGAT5, NSD2, HMGCS1, IGFBP7,
UGP2, ERBB3, DEGS1, NEDD4L, CSTB, OPTN, ELAVL3, SCO2, IGLV2-14, FOXD3, FSTL3, SIK1, LIAS, HES4, SLC29A2, APOC1, MYEF2, RAB3A, MYO5A, CPB1, MAP1LC3B, STATH, FGFR4, FGB, DBI,
OXT, NCOA5, PGC, APOLD1, SLC16A13, MAS1L, EFHB, MAS1LP1, BBS5, RER1, SSTR5, ACTN4, PLEKHN1, RPIA, SLC30A5, MNT, M6PR, TTN, LAMA3, TIMM44, CASK, TNFRSF14, HADHB, GNMT, TNFRSF21,
LRRC4C, MT1A, PCBD1, PHLPP1, DOC2B, UCN3, KHDRBS3, DCX, FCRL3, UGT1A1, GZMM, SCNN1B, TADA1, SH2B2, PDPK1, LPIN2, PGM1, TRPC1
